CHEMBL500351
Homo sapiens, DSigDB

Evidence: PubChem bioassay activity

Targets (1):
- MMP13 (matrix metallopeptidase 13)
